Organism: Mus musculus
Source: Gene Ontology annotations
Aspect: biological process
Evidence codes: IBA biological aspect of ancestor; IDA direct assay; IEA electronic annotation; IEP expression pattern; IMP mutant phenotype

Genes annotated directly (6):
- Zfp36l1 (zinc finger protein 36, C3H type-like 1): involved in, IMP PMID:17889962
- Trip4 (thyroid hormone receptor interactor 4): involved in, IMP PMID:27008887
- Capn3 (calpain 3): involved in, IDA PMID:20139084
- Klhl41 (kelch-like 41): involved in, IMP PMID:21368295; IBA
- Flot2 (flotillin 2): involved in, IEP PMID:25105415; IBA; IEA
- Myocd (myocardin): acts upstream of or within, IMP PMID:12640126

Shown not to apply (1):
- Cd53 (CD53 antigen): involved in, IDA PMID:22847234

Further genes annotated to more specific terms (82):
Actb, Actl6a, Actl6b, Akirin1, Ankrd2, Arid1a, Arid2, Bmp4, Boc, Brd7, Btg1, Ccl17, Ccl8, Ccl9, Cdon, Cmtm5, Csrp3, Cxcl10, Cxcl14, Cxcl9, Ddit3, Dll1, Dpf3, Eid2b, Flt3l,
Gdf3, Hif1an, Id3, Igfbp3, Il18, Il36g, Ilk, Kat5, Lrrc8a, Map3k5, Mapk14, Mbnl3, Mef2c, Mkx, Mos, Mstn, Mustn1, Myf5, Myf6, Myod1, Myog, Neu2, Nmrk2, Notch1, Nr2c2,
Pbrm1, Phf10, Pik3r1, Plcb1, Ppard, Prickle1, Prl2c2, Ranbp3l, Rbm24, Ripor2, Smarca2, Smarca4, Smarcb1, Smarcc1, Smarcc2, Smarcd1, Smarcd2, Smarcd3, Smarce1, Smyd1, Sostdc1, Sox4, Sox8, Sox9, Sra1,
Tbx3, Tgfb1, Tmem182, Tnf, Tnfsf14, Xkr8, Zfhx3

GO term: regulation of myoblast differentiation
Any process that modulates the frequency, rate or extent of myoblast differentiation. A myoblast is a mononucleate cell type that, by fusion with other myoblasts, gives rise to the myotubes that eventually develop into skeletal muscle fibers.
Identifier: GO:0045661
Parent terms: is a regulation of cell differentiation
Regulates: regulates myoblast differentiation
Child terms with annotated genes: negative regulation of myoblast differentiation (34); positive regulation of myoblast differentiation (52); regulation of cardiac muscle cell myoblast differentiation (1)
